Organism: Macaca mulatta
Source: Gene Ontology annotations
Aspect: biological process
Further genes annotated only to more specific terms: 742
Evidence codes: IEA electronic annotation

Genes annotated directly: involved in, IEA (14):
- CD4 (CD4 molecule)
- XRCC6 (X-ray repair cross complementing 6)
- RASGRP1 (RAS guanyl releasing protein 1)
- CSF1 (colony stimulating factor 1)
- CD80 (CD80 molecule)
- AQP3 (aquaporin 3)
- RIGI (RNA sensor RIG-I)
- ITCH (itchy E3 ubiquitin protein ligase)
- IRAK3 (interleukin 1 receptor associated kinase 3)
- TYROBP (transmembrane immune signaling adaptor TYROBP)
- THBS1 (thrombospondin 1)
- C3AR1 (complement C3a receptor 1)
- H9H4Y2
- B7

GO term: positive regulation of immune system process
Any process that activates or increases the frequency, rate, or extent of an immune system process.
Identifier: GO:0002684
Synonyms: up regulation of immune system process; up-regulation of immune system process; upregulation of immune system process
Parent terms: is a regulation of immune system process; is a positive regulation of biological process
Regulates: positively regulates immune system process
Child terms with annotated genes: positive regulation of antigen processing and presentation (5); positive regulation of tolerance induction (2); positive regulation of leukocyte migration (100); positive regulation of leukocyte activation (219); positive regulation of immune effector process (177); positive regulation of neutrophil apoptotic process (3); positive regulation of immune response (536); positive regulation of hemopoiesis (104)
